Disease: developmental and epileptic encephalopathy 38
Species: Saccharomyces cerevisiae S288C
Database: Alliance of Genome Resources disease annotations
Description: A developmental and epileptic encephalopathy characterized by onset of seizures between 4 and 7 months of age, severely impaired global development, hypotonia with poor head control, and visual inattention that has material basis in homozygous or compound heterozygous mutation in the ARV1 gene on chromosome 1q42.
Identifier: DOID:0080417
Synonyms: DEE38; early infantile epileptic encephalopathy 38; EIEE38; glycosylphosphatidylinositol biosynthesis defect 23; GPIBD23
Parent terms: is a early infantile epileptic encephalopathy; is a autosomal recessive disease; is a developmental and epileptic encephalopathy; is a Glycosylphosphatidylinositol Deficiency
Evidence codes: IEA electronic annotation; IMP mutant phenotype; ISS sequence or structural similarity

Associated genes (1):
- ARV1 (sterol homeostasis protein ARV1): implicated via orthology, IEA based on ARV1 (Hsa) | implicated, IMP PMID:32449190; IMP PMID:32462292; ISS based on ARV1 (Hsa) PMID:27270415; 3 more
